Organism: Canis lupus familiaris
Source: Gene Ontology annotations
Aspect: biological process
Evidence codes: IBA biological aspect of ancestor; IEA electronic annotation

Genes annotated directly (3):
- DUSP19 (dual specificity phosphatase 19): involved in, IBA
- IGF1R (insulin like growth factor 1 receptor): involved in, IBA; IEA
- MDFI (MyoD family inhibitor): involved in, IBA

Genes annotated directly: involved in, IEA (9):
COPS5, EPHB1, F2RL1, MAPK8IP1, MAPK8IP2, PHLPP1, RAP2A, SH3RF2, TRAF2

Further genes annotated to more specific terms (71):
- MAP3K5 (mitogen-activated protein kinase kinase kinase 5)
- MFHAS1 (multifunctional ROCO family signaling regulator 1)
- MBIP (MAP3K12 binding inhibitory protein 1)
- GPS2 (G protein pathway suppressor 2)
- CD27 (CD27 molecule)
- DVL2 (dishevelled segment polarity protein 2)
- MINK1 (misshapen like kinase 1)
- NR2C2 (nuclear receptor subfamily 2 group C member 2)
- HIPK2 (homeodomain interacting protein kinase 2)
- FGF19 (fibroblast growth factor 19)
- MAP4K2 (mitogen-activated protein kinase kinase kinase kinase 2)
- RASSF2 (Ras association domain family member 2)
- FKTN (fukutin)
- WNT16 (Wnt family member 16)
- PTK2B (protein tyrosine kinase 2 beta)
- TNFRSF11A (TNF receptor superfamily member 11a)
- AIDA (axin interactor, dorsalization associated)
- SH3RF1 (SH3 domain containing ring finger 1)
- TAOK2 (TAO kinase 2)
- RGS2 (regulator of G protein signaling 2)
- TPD52L1 (TPD52 like 1)
- ERN2 (endoplasmic reticulum to nucleus signaling 2)
- SERPINF2 (serpin family F member 2)
- ITCH (itchy E3 ubiquitin protein ligase)
- MAPKBP1 (mitogen-activated protein kinase binding protein 1)
- HRAS (HRas proto-oncogene, GTPase)
- DUSP3 (dual specificity phosphatase 3)
- AXIN1 (axin 1)
- NRK (Nik related kinase)
- DAB2IP (DAB2 interacting protein)
- EDAR (ectodysplasin A receptor)
- PYCARD (PYD and CARD domain containing)
- HDAC3 (histone deacetylase 3)
- TLR9 (toll like receptor 9)
- MYOC (myocilin)
- NCOR1 (nuclear receptor corepressor 1)
- TRAF4 (TNF receptor associated factor 4)
- MAP3K11 (mitogen-activated protein kinase kinase kinase 11)
- FZD10 (frizzled class receptor 10)
- CYLD (CYLD lysine 63 deubiquitinase)
- ZNF622 (zinc finger protein 622)
- ERN1 (endoplasmic reticulum to nucleus signaling 1)
- PRMT1 (protein arginine methyltransferase 1)
- KLHL31 (kelch like family member 31)
- CCL21 (C-C motif chemokine ligand 21)
- SLAMF1 (signaling lymphocytic activation molecule family member 1)
- TNF (tumor necrosis factor)
- EPHA4 (EPH receptor A4)
- BIRC7 (baculoviral IAP repeat containing 7)
- TRPV4 (transient receptor potential cation channel subfamily V member 4)
- SH3RF3 (SH3 domain containing ring finger 3)
- WNT5A (Wnt family member 5A)
- TNFRSF19 (TNF receptor superfamily member 19)
- WNT7B (Wnt family member 7B)
- CCL19 (C-C motif chemokine ligand 19)
- DACT1 (dishevelled binding antagonist of beta catenin 1)
- UNC5CL (unc-5 family C-terminal like)
- DUSP10 (dual specificity phosphatase 10)
- TLR3 (toll like receptor 3)
- RNF13 (ring finger protein 13)
- MEN1 (menin 1)
- EDN1 (endothelin 1)
- LTBR (lymphotoxin beta receptor)
- HMGB1 (high mobility group box 1)
- DUSP22 (dual specificity phosphatase 22)
- RIPK1 (receptor interacting serine/threonine kinase 1)
- GADD45A (growth arrest and DNA damage inducible alpha)
- MAP3K10 (mitogen-activated protein kinase kinase kinase 10)
- DKK1 (dickkopf WNT signaling pathway inhibitor 1)
- ERBB3 (erb-b2 receptor tyrosine kinase 3)
- WNT7A (Wnt family member 7A)

GO term: regulation of JNK cascade
Any process that modulates the frequency, rate or extent of signal transduction mediated by the JNK cascade.
Identifier: GO:0046328
Parent terms: is a regulation of MAPK cascade
Regulates: regulates JNK cascade
Child terms with annotated genes: negative regulation of JNK cascade (15); positive regulation of JNK cascade (60)
